Compound: 3',4'-Dihydroxyflavone
Species: Homo sapiens
Database: DSigDB
Evidence: ChEMBL activity

Targets (9):
- HPGD (15-hydroxyprostaglandin dehydrogenase): Potency 7079.5 nM
- ALDH1A1 (aldehyde dehydrogenase 1 family member A1): Potency 25118.9 nM
- MAPK1 (mitogen-activated protein kinase 1): Potency 7943.3 nM
- KDM4E (lysine demethylase 4E): Potency 8912.5 nM
- CYP3A4 (cytochrome P450 family 3 subfamily A member 4): Potency 15848.9 nM
- MAPT (microtubule associated protein tau): Potency 17782.8 nM
- ALOX15 (arachidonate 15-lipoxygenase): Potency 1584.9 nM
- HSD17B10 (hydroxysteroid 17-beta dehydrogenase 10): Potency 5011.9 nM
- SMN1; SMN2: Potency 14125.4 nM
